Betulin
Homo sapiens, DSigDB

Evidence: ChEMBL activity

Targets (1):
- TOP2A (DNA topoisomerase II alpha)
